Relations of Homo sapiens TMEM171 in curated interaction databases, through Pathway Commons

TMEM171 interacts with ABCB8 (IntAct/BioGRID) [PMID 26186194, 28514442, 33961781]; ACVR1B (BioGRID) [PMID 33961781]; ADGRE5 (IntAct/BioGRID) [PMID 26186194, 28514442, 33961781]; ADIPOR1 (IntAct/BioGRID) [PMID 26186194, 28514442, 33961781]; ALG6 (BioGRID) [PMID 26186194]; ANKRD13A (BioGRID) [PMID 33961781]; ARFGEF2 (BioGRID) [PMID 26186194]; ATXN10 (BioGRID) [PMID 33961781]; B3GAT3 (BioGRID) [PMID 33961781]; CHAMP1 (IntAct/BioGRID) [PMID 26186194, 28514442, 33961781]; CHPT1 (IntAct/BioGRID) [PMID 26186194, 28514442]; CKAP2 (IntAct/BioGRID) [PMID 26186194, 28514442, 33961781]; CMTM4 (IntAct/BioGRID) [PMID 26186194, 28514442]; CSE1L (BioGRID) [PMID 26186194]; CUEDC1 (BioGRID) [PMID 33961781]; CXCR4 (IntAct/BioGRID) [PMID 28514442, 33961781]; DAGLB (IntAct/BioGRID) [PMID 26186194, 28514442, 33961781]; DNAJC11 (BioGRID) [PMID 33961781]; DOLK (IntAct/BioGRID) [PMID 28514442, 33961781]; EMC2 (BioGRID) [PMID 33961781]; EMSY (IntAct/BioGRID) [PMID 26186194, 28514442, 33961781]; GHITM (BioGRID) [PMID 26186194]; GPR50 (IntAct/BioGRID) [PMID 26186194, 28514442, 33961781]; GPRC5B (IntAct/BioGRID) [PMID 26186194, 28514442, 33961781]; GPRC5C (IntAct/BioGRID) [PMID 26186194, 28514442, 33961781].
TMEM171 interacts with HDLBP (IntAct/BioGRID) [PMID 26186194, 28514442, 33961781]; HEATR3 (IntAct/BioGRID) [PMID 26186194, 28514442, 33961781]; HECW1 (BioGRID) [PMID 33961781]; HECW2 (BioGRID) [PMID 33961781]; HELLS (IntAct/BioGRID) [PMID 26186194, 28514442]; HIP1R (BioGRID) [PMID 26186194, 33961781]; INTS5 (IntAct/BioGRID) [PMID 26186194, 28514442, 33961781]; ITCH (IntAct/BioGRID) [PMID 26186194, 28514442, 33961781]; KDELR3 (IntAct/BioGRID) [PMID 26186194, 28514442]; KLHL13 (BioGRID) [PMID 33961781]; KLHL9 (BioGRID) [PMID 33961781]; KNTC1 (IntAct/BioGRID) [PMID 26186194, 28514442, 33961781]; LAMP2 (IntAct) [PMID 32814053]; LEMD3 (BioGRID) [PMID 26186194]; MCM10 (IntAct/BioGRID) [PMID 26186194, 28514442, 33961781]; MIER1 (IntAct/BioGRID) [PMID 25416956]; MOSPD2 (IntAct/BioGRID) [PMID 26186194, 28514442, 33961781]; MPC2 (IntAct/BioGRID) [PMID 28514442, 33961781]; MTX1 (IntAct/BioGRID) [PMID 26186194, 28514442]; MTX3 (IntAct/BioGRID) [PMID 26186194, 28514442, 33961781]; NAPA (BioGRID) [PMID 26186194]; NEDD4 (IntAct/BioGRID) [PMID 26186194, 28514442, 33961781]; NEDD4L (IntAct/BioGRID) [PMID 26186194, 28514442, 33961781]; NFRKB (IntAct/BioGRID) [PMID 28514442]; OCLN (BioGRID) [PMID 26186194].
TMEM171 interacts with ORC5 (IntAct/BioGRID) [PMID 26186194, 28514442, 33961781]; OSBPL8 (BioGRID) [PMID 26186194]; PIP4P1 (BioGRID) [PMID 33961781]; POGZ (IntAct/BioGRID) [PMID 26186194, 28514442, 33961781]; PRPF40A (IntAct) [PMID 32814053]; PTPRF (BioGRID) [PMID 33961781]; RFT1 (BioGRID) [PMID 26186194]; SH3GLB1 (IntAct) [PMID 32814053]; SLC20A1 (BioGRID) [PMID 33961781]; SLC25A24 (IntAct/BioGRID) [PMID 26186194, 28514442, 33961781]; SLC7A2 (BioGRID) [PMID 26186194]; SNAPIN (IntAct/BioGRID) [PMID 26186194, 28514442, 33961781]; STX4 (BioGRID) [PMID 26186194]; STX5 (IntAct/BioGRID) [PMID 26186194, 28514442]; STX6 (BioGRID) [PMID 33961781]; STX8 (IntAct/BioGRID) [PMID 26186194, 28514442, 33961781]; STXBP4 (IntAct/BioGRID) [PMID 26186194, 28514442, 33961781]; SYMPK (BioGRID) [PMID 26186194]; THAP12 (IntAct/BioGRID) [PMID 26186194, 28514442, 33961781]; TMEM186 (IntAct/BioGRID) [PMID 26186194, 28514442, 33961781]; TNPO3 (IntAct/BioGRID) [PMID 26186194, 28514442, 33961781]; TPCN1 (IntAct/BioGRID) [PMID 26186194, 28514442, 33961781]; TSPAN3 (IntAct/BioGRID) [PMID 28514442, 33961781]; TTYH3 (IntAct/BioGRID) [PMID 26186194, 28514442, 33961781]; USP22 (BioGRID) [PMID 33961781].
TMEM171 interacts with VPS45 (BioGRID) [PMID 26186194]; VTI1A (BioGRID) [PMID 33961781]; WWOX (IntAct/BioGRID) [PMID 26186194, 28514442, 33961781].